Organism: Homo sapiens
Source: miEAA, miRPathDB Reactome mature

microRNAs (4):
hsa-miR-186-5p hsa-miR-324-5p hsa-miR-331-3p hsa-miR-92a-3p

microRNA set: Regulation of ornithine decarboxylase (ODC)
